Organism: Homo sapiens
Source: miEAA, miRWalk GO mature

microRNAs (3):
- hsa-miR-140-5p
- hsa-miR-26b-5p
- hsa-miR-335-5p

microRNA set: GO0030238 male sex determination
